Organism: Schizosaccharomyces pombe
Source: Gene Ontology annotations
Aspect: biological process
Evidence codes: IC inferred by curator

Genes annotated directly (1):
- suc22 (ribonucleotide reductase small subunit Suc22): involved in, IC

GO term: purine deoxyribonucleoside triphosphate biosynthetic process
The chemical reactions and pathways resulting in the formation of purine deoxyribonucleoside triphosphate, a compound consisting of a purine base linked to a deoxyribose sugar esterified with triphosphate on the sugar.
Identifier: GO:0009216
Synonyms: purine deoxyribonucleoside triphosphate anabolism; purine deoxyribonucleoside triphosphate biosynthesis; purine deoxyribonucleoside triphosphate formation; purine deoxyribonucleoside triphosphate synthesis
Parent terms: is a purine nucleoside triphosphate biosynthetic process; is a purine deoxyribonucleoside triphosphate metabolic process
